Gene list: mmu-miR-717
Species: Mus musculus
Database: Enrichr library miRTarBase 2017
Set type: experimentally supported targets of a microRNA
Resource: http://mirtarbase.mbc.nctu.edu.tw/

Genes (90):
- Als2cl (ALS2 C-terminal like)
- Ankfy1 (ankyrin repeat and FYVE domain containing 1)
- Aoc2 (amine oxidase copper containing 2)
- Appbp2 (amyloid beta precursor protein binding protein 2)
- Bbip1 (BBSome interacting protein 1)
- Bcas2 (BCAS2 pre-mRNA processing factor)
- Bloc1s3 (biogenesis of lysosomal organelles complex-1, subunit 3)
- Bri3bp (Bri3 binding protein)
- Brip1 (BRCA1 interacting protein C-terminal helicase 1)
- C1ORF189
- C3ar1 (complement component 3a receptor 1)
- C8ORF34
- Ccdc127 (coiled-coil domain containing 127)
- Celf5 (CUGBP, Elav-like family member 5)
- Cflar (CASP8 and FADD-like apoptosis regulator)
- Churc1 (churchill domain containing 1)
- Comt (catechol-O-methyltransferase)
- Cyp2e1 (cytochrome P450, family 2, subfamily e, polypeptide 1)
- Dcaf10 (DDB1 and CUL4 associated factor 10)
- Denr (density-regulated protein)
- Dph5 (diphthamide biosynthesis 5)
- E2f1 (E2F transcription factor 1)
- Endov (endonuclease V)
- Exosc2 (exosome component 2)
- Foxf2 (forkhead box F2)
- Ghdc (GH3 domain containing)
- Glod4 (glyoxalase domain containing 4)
- Golm2 (golgi membrane protein 2)
- Gpi1 (glucose-6-phosphate isomerase 1)
- Hemk2 (HemK methyltransferase 2, ETF1 glutamine and histone H4 lysine)
- Ifnar1 (interferon (alpha and beta) receptor 1)
- Irak1 (interleukin-1 receptor-associated kinase 1)
- Irf9 (interferon regulatory factor 9)
- Itpk1 (inositol 1,3,4-triphosphate 5/6 kinase)
- Klhl7 (kelch-like 7)
- Lcmt2 (leucine carboxyl methyltransferase 2)
- Lifr (LIF receptor alpha)
- Lin28a (lin-28 homolog A)
- Loxl2 (lysyl oxidase-like 2)
- Magt1 (magnesium transporter 1)
- Man1b1 (mannosidase, alpha, class 1B, member 1)
- Mettl25b (methyltransferase like 25B)
- Mlxip (MLX interacting protein)
- Mpv17 (MpV17 mitochondrial inner membrane protein)
- Mrpl9 (mitochondrial ribosomal protein L9)
- Mtfmt (mitochondrial methionyl-tRNA formyltransferase)
- Naip1 (NLR family, apoptosis inhibitory protein 1)
- Nip7 (NIP7, nucleolar pre-rRNA processing protein)
- Nkiras1 (NFKB inhibitor interacting Ras-like protein 1)
- Nol9 (nucleolar protein 9)
- Nphs1 (nephrosis 1, nephrin)
- Nup133 (nucleoporin 133)
- Ociad2 (OCIA domain containing 2)
- Ogdh (oxoglutarate (alpha-ketoglutarate) dehydrogenase (lipoamide))
- Phkg1 (phosphorylase kinase gamma 1)
- Polr3k (polymerase (RNA) III (DNA directed) polypeptide K)
- Ppm1k (protein phosphatase 1K (PP2C domain containing))
- Prkacb (protein kinase, cAMP dependent, catalytic, beta)
- Prpf18 (pre-mRNA processing factor 18)
- Prr11 (proline rich 11)
- Prr5l (proline rich 5 like)
- Ptcra (pre T cell antigen receptor alpha)
- Qpct (glutaminyl-peptide cyclotransferase (glutaminyl cyclase))
- Rabggta (Rab geranylgeranyl transferase, a subunit)
- Rmi2 (RecQ mediated genome instability 2)
- Rnf168 (ring finger protein 168)
- Sap18 (Sin3A-associated polypeptide 18)
- Scaf11 (SR-related CTD-associated factor 11)
- Slc11a1 (solute carrier family 11 (proton-coupled divalent metal ion transporters), member 1)
- Slc17a5 (solute carrier family 17 (anion/sugar transporter), member 5)
- Slc7a14 (solute carrier family 7 (cationic amino acid transporter, y+ system), member 14)
- Slfn5 (schlafen 5)
- Sp110 (Sp110 nuclear body protein)
- Spc24 (SPC24, NDC80 kinetochore complex component, homolog (S. cerevisiae))
- Stxbp2 (syntaxin binding protein 2)
- Synrg (synergin, gamma)
- Tapbpl (TAP binding protein-like)
- Tbc1d24 (TBC1 domain family, member 24)
- Tcf4 (transcription factor 4)
- Tmem69 (transmembrane protein 69)
- Ttc9c (tetratricopeptide repeat domain 9C)
- Vmp1 (vacuole membrane protein 1)
- Wars2 (tryptophanyl tRNA synthetase 2 (mitochondrial))
- Wdr89 (WD repeat domain 89)
- Zc3h12a (zinc finger CCCH type containing 12A)
- Zfp12 (zinc finger protein 12)
- ZNF174
- ZNF267
- ZNF606
- Zyg11b (zyg-ll family member B, cell cycle regulator)
